BL6755 (PHF8)
Homo sapiens, Harmonizome dataset NURSA Protein Complexes

Set type: protein complex
Association: protein-protein complex associations by identification of protein in complex recovered using IP-MS
Measurement: protein complex by immuno-precipitation followed by mass spectrometry

Genes (287):
CCT7, API5, AMBRA1, SMC3, YY1, DNM2, HNRNPL, HMG20B, HELLS, SPACA7, H2AC7, CCT4, UBA52, SFPQ, CUL4A, TUBB6, DDX56, TUBB4B, POLDIP3, KDM1A, PCBP3, KIF11, MKI67, ACTC1, HSPA8,
POU2F3, TARDBP, PDS5A, MTA2, NONO, ELAVL1, LAS1L, FIP1L1, YWHAZ, HSPA5, UBE2S, TNN, ZNF862, MAD1L1, GTF3C5, EIF4A2, TUBB3, UBTF, KIFC1, TUBA1B, CHTF18, SMARCA4, SEPTIN2, EXOSC6, YWHAE,
HNRNPF, GAPDH, PRKDC, TUBB7P, PARP1, HSPB1, DRG1, CCT3, HSPA1B, CSTA, CDK3, AHSA1, USO1, HSPA1L, RUVBL2, CPSF6, SLC38A12, TMPO, RPLP0, GATAD2B, SNRNP200, GTF2I, LRCH1, ALYREF, DSEL,
ZNF148, RANGAP1, ZBTB43, TPR, TOP2A, ACTA1, TPD52L2, DMAP1, KIF22, PRPF40A, PSMA5, MYO1C, IQGAP1, GATAD2A, HNRNPR, CCAR2, CNOT7, HNRNPA1, INTS12, ARHGEF2, UCHL5, EIF2S1, KPNB1, DDX5, SNRPN,
HSPA6, HEXIM1, SMARCA5, ACTG2, GTF3C1, PRPF6, XPO1, PATL1, U2AF1, ARL1, EIF4A1, HNRNPAB, CHD8, KPNA5, PFKP, CNOT9, PRDX6, PC, DLAT, MSH6, H2BC10, TUBA3E, ACTG1, EEF1A1, RBM14,
HLTF, FUBP3, PML, PNO1, DHX15, EIF4A3, DLST, RPS8, CIAPIN1, KIF23, SLTM, PUF60, GPI, RBM4, DDX23, MED29, MSH3, RPA1, ACTBL2, RBM15B, MBD3, SET, PTBP1, HCFC1, NDRG1,
STAT3, HNRNPM, DDX52, DDX3Y, XPR1, TOP1, CAPN12, NACC1, RBM39, PDCD6IP, RCOR1, COIL, ANKRD62, CCT2, TMPRSS3, ECT2, CDC42EP4, PDCD10, HNRNPH1, DSP, TRIM28, DDX42, PCBP1, PHF8, LCTL,
CCPG1, DDX17, RPA2, GTF3C3, CAPZB, RIF1, EIF3F, NOP56, TUBB2A, HDAC1, TPM4, PCBP2, RFC5, DDX39A, RACGAP1, CSNK2A1, RCN1, SRRM2, BCL7C, CCAR1, TRIP13, BARD1, RFC4, CADPS, WRNIP1,
TCOF1, HNRNPK, DCD, RFC1, HSP90AB1, TUBA1C, LOC100130283, INO80E, RFC3, KPNA2, RUVBL1, VIM, MYH9, MAP2K1, ACTL6A, NUMA1, SP1, TAF10, ANXA1, NELFB, DDX21, POLR1C, POLR2E, B3GLCT, IPO5,
TAF9B, EEF1A2, RAVER1, DNTTIP1, POLR1A, MYBBP1A, CLASP2, GNGT1, RPRD2, FHL3, YWHAG, SMC1A, UBA5, NACA, NUDC, LRRCC1, RPS3, ATXN10, MAGED2, SEPTIN9, HAPLN4, MATR3, RBM25, RBM10, XRCC6,
CCT6A, HSPD1, HSPA2, TPX2, RBMX, ELOA, SIN3A, GNL3L, TUBB, C4B, CDK9, HNRNPA2B1, DDX46, PPP1CB, LMNA, DDX3X, KHDRBS1, EXOSC10, KIF2C, CSE1L, RFC2, HSP90AA1, HNRNPU, SENP3, RBBP5,
NPM1, ZMYM2, SHC1, PSMC2, DNAJA1, GTSE1, CNOT1, NOLC1, SMARCC2, DDX19A, SNRPA, SYMPK
